# Pirenzepine Action Pathway

Organism: Rattus norvegicus
Source: SMPDB, Enrichment Map gene sets
Note: members projected from human orthologs

Genes (9):
- Ca1 (carbonic anhydrase 1)
- Clic2 (CLIC family member 2)
- Sstr4 (somatostatin receptor 4)
- Chrm3 (cholinergic receptor, muscarinic 3)
- Cckbr (cholecystokinin B receptor)
- Sst (somatostatin)
- Gast (gastrin)
- Atp4a (ATPase H+/K+ transporting subunit alpha)
- Atp4b (ATPase H+/K+ transporting subunit beta)

Identifier: SMP0000246
